psq (pipsqueak) (part 1 of 2)
Drosophila melanogaster, GTRD 18.06

Method: at least one ChIP-seq meta-cluster of the factor in the promoter, -1000 to +100 bp from the transcription start site

Bound genes (3847):
asRNA:CR42254, by, CG2656, AGO2, lncRNA:CR34335, cpa, numb, CG13086, Mst36Fa, CG42788, lncRNA:CR44068, pot, grp, CG11583, fz3, asRNA:CR43425, CheB42c, Delta, lncRNA:CR45678, Chsy, CG33635, Smr, CG4452, CG6511, CG13603,
CG44838, park, PEK, spri, COX6B, snoRNA:Me28S-A3407a, Fsn, Rab23, CG32369, blow, CG33453, mask, Scr, btd, fw, CG5902, CG6044, RpS7, RpS27, CG43293, tacc, tRNA:His-GTG-1-2, gish, raw, Glyp,
lncRNA:CR44016, RpL10, eg, myo, CG44174, tRNA:Val-TAC-1-1, Mau2, Spn42Dc, Mec2, CG5180, CG31140, Tmtc1, CG30010, MrgBP, UK114, lncRNA:CR44556, CG5335, 14-3-3zeta, POSH, FASN1, CG7182, CG31230, Sar1, Plod, CG13287,
CG9737, Ak3, Tep3, CG8892, ogre, CheA56a, cue, Naa80, FBgn0004364, Ggamma1, CG4297, pippin, snoRNA:Me18S-C1968, CG8372, Traf4, CG15141, rdgA, CG6847, SecS, DPCoAC, B4, ND-B18, NUCB1, ckd, CG33155,
ArfGAP1, lncRNA:CR45169, thw, Adck1, CG1703, kibra, Gapdh2, Charon, HDAC6, Dhit, CG34221, org-1, CG3104, CG8187, rho, IntS4, PolD2, lolal, Tailor, CG8389, Drak, CG14478, dpr8, CG2608, velo,
MFS18, CG11964, CG17816, pan, eya, Slc45-1, lawc, eEF2, CG15237, lncRNA:CR44773, Idgf6, Pu, Rsbp15, Nadk1a, GstO1, caup, lncRNA:CR33987, CG11076, Rab7, Asator, Invadolysin, mir-4955, CG5535, hh, CG33474,
CG4042, rhea, btsz, Xrp1, Hr96, kud, CG7156, RpL36, eIF2beta, DIP-epsilon, CG8003, Chro, GlcAT-S, Prestin, tutl, CG7530, psq, Tep2, Ns2, CG33493, Slik, lncRNA:CR45517, fok, CG34253, mRpL20,
CG13585, SNRPG, CG7208, Dph4, CG13896, Mvb12, ct, scaf, CG31886, osi, wech, trbd, pip, robo1, stv, sncRNA:CR43701, TfAP-2, Snx3, snoRNA:Or-aca5, CG44325, CG13384, CG31729, Cip4, CG3065, bcd,
CG32814, CG17321, Syn, CG9948, wcy, asRNA:CR44293, Su(dx), tRNA:Ser-CGA-1-4, M7BP, Vha68-1, CG10948, odd, CG1785, CG7601, CG12929, Rbfox1, lncRNA:CR46031, CG9522, Tmem18, CG45089, Nrt, Sou, CG11905, lncRNA:CR44499, CG9837,
geminin, Srp72, Gbeta13F, Gdap2, Taf4, Prx6c, lncRNA:CR45916, SCaMC, CG12605, al, tRNA:Val-AAC-2-1, CG34353, PXo, CG32365, Ntan1, Magi, CG1835, l(3)04053, Nedd4, Fem-1, CG17032, DNaseII, CG4612, CG8320, lncRNA:CR44727,
red, dpr16, CG33331, CG13326, CG13024, tzn, comm, snoRNA:Me18S-C1366, Sox102F, Nup93-2, Mgat3, Lac, pita, CG5885, Sirt2, CG42502, CG7059, lncRNA:CR44905, PIG-M, Moca-cyp, ND-SGDH, CG10804, HPS1, JIL-1, Acsf2,
wbl, Enoph, pico, mino, Pop4, RluA-1, Inx2, CG14434, Cda5, CG6287, jigr1, Fkbp59, Uhg4, CG10947, hid, sn, CG18622, snoRNA:Me18S-C1096, MED7, CG31038, E2f2, lncRNA:CR44531, rost, Mur2B, CG13850,
slow, nrv1, grsm, Map60, CG13894, Rpt3, GCS2beta, CG7747, ptc, cuff, MFS3, Pvf1, Rab14, Mms19, lncRNA:CR44366, e(r), CG16717, CG4927, Fas2, LanA, lncRNA:CR43686, PRL-1, CG17646, lncRNA:CR32636, Gga,
smp-30, CG42671, Qsox2, galla-1, l(2)09851, CG32795, Diedel, Syx4, Atx2, Ndfip, cana, Sod3, capt, kdn, slp1, lncRNA:CR43314, CG6195, CG31743, bol, snoRNA:Or-CD11c, Su(z)2, Fer1HCH, CD98hc, CG9281, CG13560,
REPTOR, RIC-3, Nxf3, FBgn0037636, l(2)k09848, tRNA:Gly-GCC-1-7, CG42488, snoRNA:Psi18S-176, CG4598, Hr78, lncRNA:CR44692, SmD3, Rpp14b, Wdr33, Paip2, Sec23, mus312, Pex10, D19B, L2HGDH, CG45086, sd, Hsp68, RN-tre, CG32176,
pio, Src42A, hfw, fne, Hs6st, Sptz, CG17977, CG13501, Zif, RYBP, betaTub56D, S, snoRNA:Psi28S-2622, Trap1, CG31098, Syx17, CG2924, CG17726, snoRNA:Dek-a, mir-2493, GstT3, CG8314, otk2, Set2, Polr2H,
NLaz, Mgat4a, ihog, boi, CG7900, Taldo, cic, lncRNA:CR44032, Tfb4, hrg, brwl, CG11444, CG8067, YME1L, ctp, CG31650, Osbp, Zip89B, glob1, Usp10, hbn, unc-5, salm, CG1662, Rbp9,
tsu, CG30283, Mhcl, mfrn, Zfrp8, Hph, lncRNA:CR45438, CG43725, msn, ITP, Coq7, CG1236, nudC, robls54B, Trf4-1, Hayan, mir-4985, scny, mew, jar, DEF8, Pvf2, CG7860, CG8176, homer,
CG4949, tw, dnt, Dref, Wdr37, CBP, AcCoAS, Mer, Pi3K68D, CG7565, CG45088, CG14915, Synd, CG5003, Hacd1, CG5004, Thor, RhoGAP68F, CG8281, Pex11c, lncRNA:CR46322, Setd3, lncRNA:CR45662, TBPH, PNPase,
CG3552, tRNA:Ser-AGA-2-2, Ten-m, mRpS31, Polr2B, lncRNA:CR45911, Muc68D, CG8740, CG2211, vib, Vha13, Mal-A5, snoRNA:2R:9445410, CG15046, Pif1A, Incenp, Claspin, Rassf, Z600, CG18661, Cad99C, Kdm2, ocm, hts, CG13689,
PolE1, rt, asRNA:CR45909, CG1827, CG7330, step, Dhdds, RanBPM, Blos3, mas, Pal1, Sfxn2, CG5149, CG4615, lncRNA:CR44760, NaCP60E, MRP, RpL31, E(spl)m2-BFM, rin, Hmbs, noc, Tctp, Snx16, lncRNA:CR44676,
lqfR, lncRNA:CR44718, CG4984, dl, swm, gukh, p38a, SKIP, lncRNA:CR43837, Polr3C, mrj, Sk1, CG4610, CG17928, stai, RpL24, CG2310, Glo1, ap, shop, KP78b, Rab8, BI-1, CG2926, asRNA:bsAS,
D19A, D, Taf2, FBgn0260441, D2hgdh, tkv, P58IPK, CG10413, lncRNA:CR45915, CG1532, CG11151, fj, mtgo, CG10098, lncRNA:CR44759, Sumo, FBgn0028336, sol, bowl, Dp1, E5, lncRNA:CR44713, Ubc6, asRNA:CR44169, Rok,
SLC5A11, Parg, lncRNA:CR44392, CG3735, tRNA:Lys-CTT-1-5, CG1998, FBgn0030737, SdhA, alphaCOP, FBgn0036999, Xpc, Rtel1, ND-42, CG7656, TwdlE, CG46316, frc, Asph, Pez, Gbeta5, CG13334, CG30122, sick, FBgn0265191, CG4199,
rst, l(1)G0196, mir-4978, Fas1, MICAL-like, Sb, Coq4, CG42268, CG6118, Gs2, CG3829, SC35, CG12541, lncRNA:CR44149, FBgn0086031, Caf1-180, Poxn, grnd, CG42724, snoRNA:2R:9445205, lncRNA:CR45755, CG7369, CG14968, snoRNA:Irbp-a, RpL11,
CG8132, cv-2, CG5721, CG8353, Zip99C, CG8531, CR33294, spz4, CG10211, His3.3B, DhpD, out, CG2811, CG10431, bocks, CG12868, RtGEF, dod, Pdhb, sgg, Rcd4, BTBD9, CG31705, ATPsynE, ERp60,
CG10949, ss, Pect, Samuel, Ufc1, clu, Coq3, CG42837, CG6693, Atg9, CG10581, scaRNA:MeU5-C46, asRNA:CR44368, CG15093, Nup35, CG32115, Non2, Mnt, dap, jbug, Nup154, MED16, bnb, CG9903, l(1)G0469,
CCT8, CG5986, pyr, CG42238, eRF3, lncRNA:CR45721, Lmx1a, Gdh, CG31075, asRNA:CR45008, gb, GILT1, lncRNA:CR43626, LpR2, CG31869, Tob, qm, cpo, CG8613, HP4, Nepl20, Pex1, lncRNA:CR45168, ph-d, Tnpo,
alc, RhoGAP93B, asRNA:CR46044, CG32313, lncRNA:CR44853, Rab1, snoRNA:Me18S-C1831, Atg16, tun, Hs2st, mRpS23, CG8079, Epp, CG9008, CG33298, FBgn0001981, pnr, lncRNA:CR45358, CG11658, CG2162, Deaf1, dan, Spn42Db, CG32202, CG6055,
CG43341, Krn, CG42681, CG7432, Mob2, Gcn5, CG9801, CG32017, Dh31-R, CG17834, ImpE2, mRpL41, puc, Rack1, tld, vig, Eb1, Sirt4, cher, snoRNA:Me28S-U2134b, prd, ATP8A, CG6028, l(2)34Fd, hyx,
Meltrin, knrl, Eip63E, Su(var)2-HP2, Fpps, CG1677, Pld3, spict, Dscam1, CG5098, CG1888, Ir94h, CG13970, yellow-c, CG7728, Vps8, Megf8, Mmp1, lncRNA:CR45363, CG7044, HERC2, Reg-5, CG10165, Alg3, CG8420,
Pop2, Orct, Debcl, CG12362, CG5116, Rilpl, VhaSFD, Sap47, Mrp5, asRNA:CR44866, alt, Lsd-2, Tdrd3, gpp, CG9784, pre-mod(mdg4)-O, SelG, SLC22A, Slh, asRNA:CR45341, Ent2, CG33144, shf, Efa6, CG2059,
Sobp, lncRNA:CR45399, lncRNA:CR44056, lncRNA:CR44034, CG15701, Jhbp2, conv, rdgBbeta, Vha16-1, CG6928, ND-13B, OtopLa, lncRNA:CR31840, Klp10A, f, JhI-21, CG17065, asRNA:CR45142, CG3909, Lint-1, MCU, Mcad, osp, didum, asrij,
CG14960, SCOT, tx, DnaJ-1, olf186-M, lncRNA:CR43453, ast, Wbp2, CG34136, lncRNA:CR44411, CG2100, Ankle2, CG8841, IntS2, futsch, CG3823, Klp31E, CG34112, ATPsynC, lncRNA:CR45618, Sec61beta, RhoGEF64C, mTor, tRNA:Glu-CTC-3-1, CG15160,
CG3097, Hsp23, lncRNA:CR44148, comm2, lncRNA:CR45354, CG11122, Coa8, CG14186, Golgin245, Mrm2, Srp19, GstE12, PGAP1, Dpit47, RpL22, dsx, Nulp1, POLDIP2, CG12744, cpx, Fib, snoRNA:Me28S-A982a, gw, Axud1, EndoA,
Fim, Desat1, Arp5, snoRNA:Psi18S-525a, mfr, CG11030, Sfxn1-3, CG12499, so, HDAC1, Mdr49, CG46306, Hnf4, Brca2, bsd, CG32700, CG15027, MED17, pb, asRNA:CR44982, CrebB, Pdp, lace, Cht11, geko,
Sgs5, mRpS21, lncRNA:CR43899, CG16959, apt, FBgn0037010, Mur89F, Su(P), CG15905, Rtf1, be, CG32473, spz6, CG3860, tRNA:Leu-CAA-2-3, CG7841, Csl4, CG5290, asRNA:CR44192, dikar, CG14327, rtet, SoxN, soti, MED6,
fd96Ca, GLaz, CG6785, Unc-76, wde, Gug, jim, P5cr-2, CG45263, Mdh1, HmgD, FBgn0036125, lncRNA:CR45646, Tsen34, asRNA:CR45175, Klp64D, CG42361, Su(H), FBgn0038341, Ifrd1, Rac2, sturkopf, lncRNA:CR43988, Hsc70-4, CG32486,
fz2, lama, lncRNA:CR44524, garz, CG34150, M1BP, Dif, Pyroxd1, CG9471, Tes, tRNA:Gly-GCC-1-5, asRNA:CR43465, ERp44, hoe1, rols, CG17746, CR44003, Galt, Hmgcr, B-H2, CG5555, nab, rk, Paics, RhoGEF2,
lncRNA:CR44868, Nmda1, Svip, Mur29B, CG32512, CG34228, eIF3h, Socs16D, Adsl, lab, Snx21, Dlic, Rtnl1, form3, BCAS2, Vdup1, da, SamDC, snoRNA:Me28S-G3081a, aos, NK7.1, ninaG, CG42271, CG11089, CG1275,
LeuRS-m, Nagk, Usp32, Idh3b, Cftr, ru, lncRNA:CR32660, CG12643, Hmgs, ple, CG10467, CG30349, hng3, CG2816, CG7506, Fit1, CG5946, eIF2A, asRNA:CR43833, mav, CG12863, Elp5, Adk3, prtp, CG13300,
lncRNA:CR45531, Pbp95, CG13627, muskelin, lncRNA:CR43651, disco-r, Or9a, RpS5a, CG13982, CycB, CG1764, FBgn0019643, CG18428, Bhmt, CG11109, CG14995, lncRNA:CR46085, Rhau, CG10802, RpS3A, Tsp, Pka-R1, gsb, p-cup, CG5217,
Bem46, FoxK, tud, Tsp29Fb, laf, asRNA:CR45305, lute, JMJD7, sced, CG5541, CG32982, bys, Srp14, CAH8, wuho, CG9399, usp, CG1146, lncRNA:CR43904, CR43158, Clc, CG34376, Pak, Arp53D, nahoda,
CG33932, pasi1, Rsph1, lncRNA:CR45568, Taf8, CG8180, lncRNA:CR45820, Reps, CG3038, Trl, stan, regucalcin, CG1208, eIF4E1, CG43658, tRNA:Arg-ACG-1-9, l(1)G0320, barc, Ldh, Sptr, Lrr47, Fs, mRpS14, MESK2, bnl,
tRNA:Arg-ACG-1-3, CROT, Gyc76C, smash, Tgi, RhoL, CG18265, CG5961, CG11357, lncRNA:CR46229, CG14085, aph-1, CG10543, VhaM9.7-c, lncRNA:CR46094, bark, Bicra, AP-1gamma, Mfe2, Try29F, CG4914, l(3)neo38, CG14411, Rx, fzr,
tRNA:Gly-GCC-2-1, VhaPPA1-1, Atg8a, CG45065, CG3919, CG31122, Oatp30B, eEF1alpha1, Rap1, yem, Nopp140, BOD1, CNBP, RpS30, ey, CG7744, pxb, CG5114, nop5, CG8839, ATPsynCF6, zfh2, lncRNA:CR44722, beta-Man, lmgB,
CG1902, Cyp6v1, CG8001, sprt, FBgn0033075, EMC5, Sod2, lncRNA:CR45919, smg, mrva, Ran, wdp, ash2, S6KL, CG1316, CG4218, CG15386, Dab, CG13917, CG10584, NT1, fend, EcR, kuk, CG10479,
lncRNA:CR46102, pwn, inaE, Swip-1, Pym, HSPC300, Prip, Fmo-1, Usp5, snoRNA:Me28S-G3255a, ball, CG2993, melt, CG10898, CG31908, FBgn0026370, dor, La, CatB, Alp12, asRNA:CR45612, Prtl99C, CG13377, row, CG4658,
kra, Dus2, spz, mri, lncRNA:CR44888, l(2)k09913, CG31778, RhoGAP71E, uif, SH3PX1, CG3165, RpL13, ine, Vha16-5, CG2641, Mvk, brm, CG2852, Taf9, RapGAP1, CG42747, alpha-Est7, Sdr, CG11069, CG17124,
GAPcenA, dhd, asRNA:CR43481, sloth2, UbcE2M, Targ2, tRNA:Glu-TTC-1-4, hdm, eIF5B, CG6656, Men, Hmt4-20, lncRNA:CR45277, Prosalpha3, P5CDh1, pros, RpL32, Ltn1, klar, robo2, CG17364, CG18547, sno, ZnT63C, CG12730,
egg, CHES-1-like, rpr, CG7536, Hem, CG4619, CG46319, asRNA:CR44168, SCCRO3, CycG, Aef1, lncRNA:CR44714, CG42512, lncRNA:CR45540, RpS20, CG3618, Pgant9, AspRS, CG15747, mir-4981, trn, erm, Stt3A, CG4592, Kr,
PIG-L, yin, Nuak, loco, asRNA:CR43889, Cnx99A, CG6310, CG12299, E(spl)m3-HLH, sp3, Drp1, hiw, CG2145, CG9921, CG34398, CG15784, mfas, Ugt316A1, snoRNA:Me28S-U2134a, FBgn0259704, CG1416, Su(Tpl), CG8312, CG42673, FBgn0014002,
CG44286, CG10650, B-H1, tin, cindr, Rap2l, CG42526, RpL35, Drip, MED25, asRNA:CR43875, mir-14, CadN, Mkp, CG16786, Nost, Atxn7, lncRNA:CR45582, asRNA:CR45623, Actn, CG5346, RhoGDI, ftz-f1, RpL7-like, CG5131,
CG12290, FBgn0050456, sens, CG31957, CG33116, CG13937, Toll-9, Ulp1, snoRNA:Me28S-C3227b, mib1, Vha68-2, CG31637, Sp1, AMPdeam, RhoGAP15B, Ire1, sty, par-6, alpha-Est8, CG42694, CG14795, Trs20, CG13082, aPKC, Aps,
MESR3, p38b, Pgm1, kek5, CHKov1, CG11367, ttv, lncRNA:CR44334, tRNA:Arg-ACG-1-10, CG5742, lncRNA:CR44814, ImpL2, CG32276, Sox21b, Nelf-E, lncRNA:CR44748, Fas3, stumps, MnM, H2.0, bgcn, CSN3, veil, Cmpk, CG10283,
CG3021, CG8249, Herp, Unr, asRNA:CR45009, mir-4962, Gprk2, Myo28B1, asRNA:CR45874, Droj2, Boot, ago, SNF4Agamma, Utx, Mccc1, Tbc1d22, Ir60e, CG6959, CG43736, wun2, CG13484, CG12194, CG6983, Egfrap, Meics,
CG9114, Usp30, slp2, CG44774, CG9775, CG34056, Lrrk, Sgf29, CG43203, dpr20, lncRNA:CR45463, NetB, neur, CG42331, Ets98B, mbt, snRNA:U5:63BC, CG30022, E(spl)m7-HLH, CG45218, tRNA:Tyr-GTA-1-4, CG17292, CG13893, sti, CG5151,
foi, CG42380, CG14502, Adgf-A2, lncRNA:CR45901, sds22, Nup58, CG15387, idc, Or67a, CG46339, lncRNA:CR44526, wdn, Esyt2, CG9265, asRNA:CR43964, eIF3a, obst-A, rumi, Spec2, tyf, CG13511, asRNA:CR45827, pigs, Cht10,
C3G, rux, lncRNA:CR43907, CG2519, sdt, sowah, grh, CG9782, CG14629, CG14253, nw, Ih, Chd1, RpL9, 14-3-3epsilon, mRpL2, CG7991, dac, shn, CG31793, tws, gro, Dll, yip3, SdhB,
dock, lncRNA:CR45148, Gycbeta100B, CG5292, akirin, Cyt-c1, slgA, CG13050, TTLL5, asRNA:CR45525, stwl, CG14079, CG9953, CG33695, Nacalpha, Adar, Atat, GstO3, plx, Gsc, Sam-S, RpL36A, Glys, FBgn0082953, SREBP,
Ir85a, CG31815, CG7675, CkIIbeta, asRNA:CR45804, RpL27A, lilli, ver, CG18262, Pep, Membrin, CG31717, corto, Lamtor5, CG12182, snoRNA:Me28S-G2173, CG3168, Tis11, Syp, CG4325, CG5910, Wnt2, CG7484, Ptp4E, MsrA,
Ip6k, Doc2, CG32425, jp, CG42806, pirk, Cds, TTLL4B, lncRNA:CR45637, Atg13, Agpat2, asRNA:CR45108, trio, pnt, CR33222, CG17724, Snoo, tRNA:Gln-TTG-2-1, lncRNA:CR44498, Dgp-1, FBgn0053199, CG30015, Timp, asRNA:CR44375, Pepck1,
Pomp, CG14818, Arfrp1, Cortactin, RhoGAP16F, Sox14, CG14100, Cyp1, Vinc, Cox17, gl, CG9945, CG4115, FBgn0086081, beta-PheRS, CG9147, CG5355, lncRNA:CR44741, Trim9, CG42371, mesh, ifc, Anp, CG5439, CG10602,
GstZ2, CG42379, Dhc36C, CG44000, CG46311, Pde11, lncRNA:CR44084, sif, CG5026, CG9689, CG10237, Mef2, CG17786, CG2017, CG43069, mbl, RpL35A, CG33169, E23, Os-C, CG11655, kel, Pdp1, Df31, CG1632,
pes, mthl10, lncRNA:CR43498, Exn, CG11409, CG2865, Rab30, CG1544, CG1910, CG10343, Helz, CG4374, oys, blot, CG34015, Mnat9, Mis12, tRNA:His-GTG-1-3, Oatp26F, whd, Gbs-70E, Miro, Imp, MTA1-like, CG3698,
Mnr, Poxm, CG33672, elav, Tl, eIF6, lncRNA:CR45345, tRNA:Met-CAT-1-2, Pdrg1, Nct, CG15211, nsl1, laza, Aptx, CG32259, qtc, gce, CG31789, Stat92E, GatA, CG13001, phyl, CG9674, tty, Rnp4F,
CG14965, AstA-R1, elB, asRNA:CR45969, CG6550, wnd, Rab39, Scsalpha1, Iswi, Nnf1a, lncRNA:CR45233, mrt, tRNA:Trp-CCA-2-6, srp, Aldh7A1, Men-b, Eip75B, CG4294, Jupiter, brat, Smyd3, Best1, Pfas, CG7987, ps,
CG1927, GlcT, prg, Inx3, Flo2, dally, CG1620, wge, lncRNA:CR44757, Seipin, bs, CG1792, Sxl, CG10026, ko, Sec6, msi, CG15365, CR42490, RpL3, CG2698, JTBR, sob, CG3040, Prp39,
lncRNA:CR45267, RpL41, lncRNA:CR43287, NANS, dve, Pepck2, Rpp20, lncRNA:CR43650, Cnep1r2, CenG1A, fray, Ac76E, CG45049, mdu, mamo, CG7966, C15, CG11034, CG13875, Naglu, CG46310, chrb, Den1, Nelf-A, CSN5,
CG11141, FBgn0266452, Polr2J, Hsp83, snRNA:U12, CG5815, Mvl, CG15743, orion, Capr, RpS16, CG30377, SCCRO, lncRNA:CR34006, Abd-B, CG7985, Obp83g, CG13272, Mybbp1A, snu, CG10055, CG3437, ush, Mcm2, nord,
HDAC4, Hrb98DE, Top3beta, CG33995, slx1, mRpS6, sloth1, flw, chb, Ptx1, aurA, lncRNA:CR43644, TP53INP, CG33080, E(z), Cpr49Ah, Vha100-5, lncRNA:CR43611, CG7694, CG4338, RpS21, ecd, Galphaf, CG46315, CG12991,
CG42564, CG32428, Cap-G, Hex-A, CG17544, kay, MED27, CG9300, Ada3, Neos, Dyro, Atet, 140up, tst, RyR, olf413, spi, Pif1B, CG32645, lectin-22C, CG3744, Tsp3A, Ets21C, lncRNA:CR44933, CG13339,
CG42699, CG14610, CG30105, Rgl, Pdxk, Br140, FBgn0265180, Dtg, Mon1, CG8435, Not1, mRpS2, MTPAP, CG14132, lncRNA:marge, pdm3, CG8155, Gart, CG12017, CG30419, CG4707, EDTP, CG4497, l(2)k01209, cry,
mir-4949, inv, Myd88, FucTA, Cpsf100, CG17574, wapl, Gp93, asRNA:CR46262, lncRNA:CR44805, Ric, haf, CG6040, O-fut2, CG9691, fry, Tep4, bsk, pAbp, CG6833, eas, CG7849, Uhg5, Ciao1, Cad74A,
CG34289, lncRNA:CR46006, fand, MAPk-Ak2, asRNA:CR44892, insc, Pka-C3, CtsK1, Sec61alpha, Arf1, dpn, Cyt-b5-r, Lip4, ovo, snoRNA:Psi28S-1175a, CG8468, lncRNA:CR44593, CG30339, Acsl, CG17121, Cad96Ca, klu, Nab2, Su(var)2-10, PKD,
EMC4, ome, Pbp49, Gpdh1, asRNA:CR43933, Fkbp14, CG1806, CG10348, rau, dysf, Ctu2, kek1, Spred, mts, Kdm5, CG5953, bin3, RpS19a, emp, Cad87A, lncRNA:CR44895, Kank, Rel, vap, CG7632,
mir-2501, snRNP-U1-C, lncRNA:CR44938, Lk6, Uev1A, Nup98-96, tRNA:Phe-GAA-1-5, CG9815, Prx2, dpp, CG7950, NKAIN, mRpL17, Jwa, Chd64, lncRNA:CR43950, CG5273, snoRNA:Psi28S-3327a, wap, lncRNA:CR45266, snoRNA:U49:66Da, CG1440, Piezo, CG8142, Hsp26,
FBgn0050497, CG10508, CG8929, Sema1b, CG6094, Idh, CG3632, Ptpmeg2, stc, east, Set8, nanos, Sap30, Hr51, Prp3, bmm, lncRNA:CR45906, snoRNA:Psi28S-2949, Mthfs, GstS1, lncRNA:CR45183, CG11961, RhoGAP19D, Sbds, ssp2
